Transcription factor: ZNF783 (zinc finger protein 783)
Species: Homo sapiens
Database: ChEA3 tissue library, all tissues
Content: genes co-expressed with the factor in samples of this tissue

Co-expressed genes (300):
RPL23P2, RP11-32B5.1, RP11-517P14.7, TBC1D30, SYTL1, C8orf34, TRUB2, PRND, ORC6, RPS3AP24, RP11-258C19.4, RP11-260N14.1, AMER1, CTBP1, MIGA2, TVP23B, ZNF506, PRR23C, ATF6B, HSP90B2P, ZNF583, MTG2, TSPAN10, CCDC13, PIGW,
ACER1, FLT3LG, ARHGEF1, GATD1, LENG8, CPA6, TERB1, KRT18P35, CCDC88B, ABCB5, NFIB, EML3, MAN2C1, PRR19, TFAP4, ARHGAP27, MKRN4P, KNCN, ARHGAP4, CTD-2575K13.6, LRRC37A2, C5AR2, PLEKHM1P1, GOSR1, DISP2,
TSC1, SOX7, RASGRP2, TAF1C, INSR, ARHGAP45, TYK2, TMC8, PIF1, FABP7P1, PCDHB18P, PGS1, SLC12A9, TECPR1, TMC6, GRK2, TUBGCP6, LRCH4, AKNA, RP11-624D20.1, NLRC5, CYBC1, RP4-800G7.2, GJC1, RASAL3,
PSPN, MLLT6, CORO7, BCL11A, ADAMTS7P1, RP11-576N17.3, SWSAP1, ACBD4, SF1, RP11-21G15.1, CYTH1, GAK, CHST12, TMEM259, ENAM, ANKRD13D, CHRNB4, DENND4B, CARMIL2, FMNL1, ZAP70, MR1, CD6, SLC26A1, WDR6,
SDHDP2, EVL, USP36, DAB1, PHF2P2, USP17L22, PSD4, SAP25, KDM2A, BCL11B, ENGASE, GDF6, WASH2P, RNF44, STAG3L5P, MYH16, SETD1B, SUN2, ACAP1, CLASRP, COLEC11, NSUN5P1, HDAC10, PCSK7, DAPK2,
LAIR1, JMJD7-PLA2G4B, RPS20P33, TMEM39A, ANAPC2, PGGHG, RP11-46I8.1, RP11-700P18.1, SNRNP70, GATAD1, MTM1, KRT17P2, AP000350.6, FOXL2NB, TRABD, ZNF76, MBOAT4, NLRP1, ANKLE2, PRPF3, NEK5, TEPSIN, KANSL1, SSX5, TRAPPC14,
RBPJ, MECP2, IL17RA, MTND4P10, HCRTR2, DIPK2B, TNK2, TTLL3, TCEANC2, RP1-272E8.1, PIK3C2B, CH17-140K24.8, PKD1P1, ITGAL, NBEAL2, NOP53, DGKD, CAMK1D, ABCA7, KCNC4, CD5, OGT, CHD3, PPAN-P2RY11, ETS1,
AC073410.1, RHOT2, KLHDC4, HINFP, ARHGAP30, KMT2B, PRKD2, GAB2, ZBTB49, IRF3, FOXK1, ZNF17, ZC3H12D, ZNF264, CEACAMP10, ZHX2, INTS11, CDH7, PIK3CD, D2HGDH, RP11-286N22.8, ADCY7, SYMPK, MAP4K1, LRRC8C,
STAT6, CUL9, CIITA, ZNF670-ZNF695, CIC, GNPTG, ZNF101, CYB561D1, SIPA1, ZSWIM8, JAK3, BLNK, CORO1A, RP11-266K4.1, CCDC88C, WASH7P, MED15, CDK5RAP3, PRKG1, CSAD, DNM2, TMEM63A, RBSN, FAM53B, ATP2A3,
C15orf62, LRRC57, CRTC2, MAN1B1, PLCB2, TBC1D10C, TLE3, TCF7, NLRC3, CSK, BACE1, PILRB, PARP10, FGD2, CDC42SE1, ATP6V0E1P1, IKZF1, FAM193B, DIS3L, SH2B1, ZNF70, NUP42, HCAR1, AOC4P, MYO9B,
RP11-478C6.5, HAP1, FBXL18, POMK, GMIP, MYO1G, PPM1F, BRF1, WDR81, NICN1, ZNF316, SGSM2, CABIN1, C15orf40, FBRS, CHFR, NUP210, PPP6R1, HELB, RP11-958N24.1, FCHO1, DDX19A, NBPF15, SRCAP, TRAF5,
DUXAP7, PACS1, ZNF735, IDUA, RBM33, SLC13A4, DPH1, TRIM56, PMCHL1, RNF166, FGD3, DGKA, MKNK1, CCNL2, GRK6, UNC13D, ARID3C, EHMT1, KLHL17, ZNF746, FCSK, APBA3, CICP14, PARVG, AKT2
